Organism: Homo sapiens
Source: Harmonizome dataset PhosphoSitePlus Substrates of Kinases
Set type: kinase
Association: substrate-kinase associations from low-throughput or high-throughput phosphoproteomics data
Measurement: association by data aggregation

Genes (1):
ELK1

Set: PRPF4B
pre-mRNA processing factor 4B. Pre-mRNA splicing occurs in two sequential transesterification steps, and the protein encoded by this gene is thought to be involved in pre-mRNA splicing and in signal transduction. This protein belongs to a kinase family that includes serine/arginine-rich protein-specific kinases and cyclin-dependent kinases (CDKs). This protein is regarded as a CDK-like kinase (Clk) with homology to mitogen-activated protein kinases (MAPKs). [provided by RefSeq, Jul 2008] (NCBI Entrez Gene Database, 8899)
Link: http://www.ncbi.nlm.nih.gov/gene/8899
